pericardial effusion
Danio rerio, Alliance of Genome Resources disease annotations

A pericardium disease that is characterized by an abnormal accumulation of fluid in the pericardial cavity.

Identifier: DOID:118
Synonyms: chylopericardium; chylopericardiums; pericardial effusions
Parent terms: is a pericardium disease
Evidence codes: IEA electronic annotation

Associated genes (1):
- il10 (interleukin 10): marker via orthology, IEA based on IL10 (Hsa)
